Organism: Homo sapiens
Source: miEAA, NPInter precursor

microRNAs (6):
hsa-mir-216b hsa-mir-150 hsa-mir-448 hsa-mir-6838 hsa-mir-148a hsa-mir-148b

microRNA set: RP11-54O7.3
